GO term: vitamin-K-epoxide reductase (warfarin-sensitive) activity
Species: Gallus gallus
Database: Gene Ontology annotations
Description: Catalysis of the reaction: phylloquinol + a protein with a disulfide bond = phylloquinone + a protein with reduced L-cysteine residues.
Identifier: GO:0047057
Parent terms: is a oxidoreductase activity, acting on CH or CH2 groups, disulfide as acceptor
Aspect: molecular function
Evidence codes: IBA biological aspect of ancestor; IEA electronic annotation

Genes annotated directly (2):
- VKORC1 (vitamin K epoxide reductase complex, subunit 1): enables, IEA; IBA
- VKORC1L1 (vitamin K epoxide reductase complex subunit 1 like 1): enables, IEA; IBA
